gamma-tubulin large complex
Homo sapiens, Harmonizome dataset COMPARTMENTS Curated Protein Localization Evidence Scores 2025

A complex of gamma tubulin and associated proteins thought to be formed by multimerization of gamma-tubulin small complexes. An example of this structure is found in Schizosaccharomyces pombe. (Gene Ontology, GO_0000931)

Link: http://amigo.geneontology.org/amigo/term/GO:0000931
Set type: cellular component
Association: protein-cellular component associations by integrating evidence from manual literature curation
Measurement: association by literature curation

Genes (8):
MZT2B, BRCA1, NME7, MZT1, TUBGCP4, TUBGCP5, TUBGCP6, MZT2A
